Organism: Homo sapiens
Source: Probes & Drugs

Targets (9):
- ALDH1A1 (aldehyde dehydrogenase 1 family member A1): biochemical pActivity 4.9
- KMT2A (lysine methyltransferase 2A): biochemical pActivity 5.5
- L3MBTL1 (L3MBTL histone methyl-lysine binding protein 1): biochemical pActivity 6.1
- MEN1 (menin 1): biochemical pActivity 5.5
- NPC1 (NPC intracellular cholesterol transporter 1): biochemical pActivity 5.8
- PHKA2 (phosphorylase kinase regulatory subunit alpha 2): biochemical pActivity 4.9
- RAB9A (RAB9A, member RAS oncogene family): biochemical pActivity 5.9
- RORC (RAR related orphan receptor C): biochemical pActivity 5.2
- TSHR (thyroid stimulating hormone receptor): biochemical pActivity 5.3

Compound: PD226987
